Organism: Homo sapiens
Source: Enrichr library Rummagene signatures
Set type: gene sets mined from supplementary tables of open-access papers
Resource: https://rummagene.com/

Labelled up (119):
- AEBP1 (AE binding protein 1)
- AP3S1 (adaptor related protein complex 3 subunit sigma 1)
- ATP6V1A (ATPase H+ transporting V1 subunit A)
- ATP6V1E1 (ATPase H+ transporting V1 subunit E1)
- ATP6V1H (ATPase H+ transporting V1 subunit H)
- B2M (beta-2-microglobulin)
- B4GALT5 (beta-1,4-galactosyltransferase 5)
- BST2 (bone marrow stromal cell antigen 2)
- BTG1 (BTG anti-proliferation factor 1)
- C1QTNF6 (C1q and TNF related 6)
- C2 (complement C2)
- C4A (complement C4A (Chido/Rodgers blood group))
- C4B (complement C4B (Chido/Rodgers blood group))
- C4B_2 (complement component 4B (Chido/Rodgers blood group), copy 2)
- CAMK2D (calcium/calmodulin dependent protein kinase II delta)
- CCL2 (C-C motif chemokine ligand 2)
- CCL7 (C-C motif chemokine ligand 7)
- CCND2 (cyclin D2)
- CD44 (CD44 molecule (IN blood group))
- CDKN2A (cyclin dependent kinase inhibitor 2A)
- CEBPB (CCAAT enhancer binding protein beta)
- CLDN10 (claudin 10)
- CLIC4 (CLIC family member 4)
- COL1A1 (collagen type I alpha 1 chain)
- COL1A2 (collagen type I alpha 2 chain)
- COL3A1 (collagen type III alpha 1 chain)
- CPED1 (cadherin like and PC-esterase domain containing 1)
- CPXM1 (carboxypeptidase X, M14 family member 1)
- CRYAB (crystallin alpha B)
- CTSK (cathepsin K)
- CXCL1 (C-X-C motif chemokine ligand 1)
- CXCL2 (C-X-C motif chemokine ligand 2)
- CXCL3 (C-X-C motif chemokine ligand 3)
- DDX3X (DEAD-box helicase 3 X-linked)
- DHX15 (DEAH-box helicase 15)
- EIF3J (eukaryotic translation initiation factor 3 subunit J)
- EIF4E (eukaryotic translation initiation factor 4E)
- EIF5 (eukaryotic translation initiation factor 5)
- ERRFI1 (ERBB receptor feedback inhibitor 1)
- FN1 (fibronectin 1)
- FOSL1 (FOS like 1, AP-1 transcription factor subunit)
- FTL (ferritin light chain)
- FUBP1 (far upstream element binding protein 1)
- GDF10 (growth differentiation factor 10)
- GRAMD2B (GRAM domain containing 2B)
- H2AZ1 (H2A.Z variant histone 1)
- HACD2 (3-hydroxyacyl-CoA dehydratase 2)
- HDGF (heparin binding growth factor)
- HIF1A (hypoxia inducible factor 1 subunit alpha)
- HIGD1A (HIG1 hypoxia inducible domain family member 1A)
- HMOX1 (heme oxygenase 1)
- HTRA1 (HtrA serine peptidase 1)
- IER5 (immediate early response 5)
- IFITM2 (interferon induced transmembrane protein 2)
- IFITM3 (interferon induced transmembrane protein 3)
- IGF1 (insulin like growth factor 1)
- IGF2BP2 (insulin like growth factor 2 mRNA binding protein 2)
- IL6 (interleukin 6)
- IRF7 (interferon regulatory factor 7)
- ISG15 (ISG15 ubiquitin like modifier)
- KDM7A (lysine demethylase 7A)
- LUM (lumican)
- MAFG (MAF bZIP transcription factor G)
- MAGED2 (MAGE family member D2)
- MAPK6 (mitogen-activated protein kinase 6)
- MARCKS (myristoylated alanine rich protein kinase C substrate)
- MAT2A (methionine adenosyltransferase 2A)
- METRNL (meteorin like, glial cell differentiation regulator)
- MFAP2 (microfibril associated protein 2)
- MIF (macrophage migration inhibitory factor)
- MMP2 (matrix metallopeptidase 2)
- MMP3 (matrix metallopeptidase 3)
- MNDA (myeloid cell nuclear differentiation antigen)
- MRPS6 (mitochondrial ribosomal protein S6)
- NMB (neuromedin B)
- NUFIP2 (nuclear FMR1 interacting protein 2)
- PDPN (podoplanin)
- PGAM1 (phosphoglycerate mutase 1)
- PGAM4 (phosphoglycerate mutase family member 4)
- PLAC8 (placenta associated 8)
- PLIN2 (perilipin 2)
- PLTP (phospholipid transfer protein)
- POSTN (periostin)
- PRR13 (proline rich 13)
- PRRX1 (paired related homeobox 1)
- PTTG1IP (PTTG1 interacting protein)
- PTX3 (pentraxin 3)
- PYHIN1 (pyrin and HIN domain family member 1)
- RGCC (regulator of cell cycle)
- RPL22L1 (ribosomal protein L22 like 1)
- RRS1 (regulator of ribosome synthesis 1)
- RUNX1 (RUNX family transcription factor 1)
- SAP30 (Sin3A associated protein 30)
- SAT1 (spermidine/spermine N1-acetyltransferase 1)
- SFRP2 (secreted frizzled related protein 2)
- SFRP4 (secreted frizzled related protein 4)
- SGK1 (serum/glucocorticoid regulated kinase 1)
- SLC16A1 (solute carrier family 16 member 1)
- SLC4A4 (solute carrier family 4 member 4)
- SLC7A1 (solute carrier family 7 member 1)
- SOX4 (SRY-box transcription factor 4)
- SPARC (secreted protein acidic and cysteine rich)
- SQSTM1 (sequestosome 1)
- SRPX (sushi repeat containing protein X-linked)
- SRXN1 (sulfiredoxin 1)
- SUB1 (SUB1 regulator of transcription)
- TGIF1 (TGFB induced factor homeobox 1)
- TNFAIP6 (TNF alpha induced protein 6)
- TOMM20 (translocase of outer mitochondrial membrane 20)
- TPT1 (tumor protein, translationally-controlled 1)
- TPT1P8 (TPT1 pseudogene 8)
- TRA2B (transformer 2 beta homolog)
- TSC22D2 (TSC22 domain family member 2)
- TXNRD1 (thioredoxin reductase 1)
- UBAP1 (ubiquitin associated protein 1)
- UGCG (UDP-glucose ceramide glucosyltransferase)
- VEGFA (vascular endothelial growth factor A)
- VLDLR (very low density lipoprotein receptor)
- YBX3 (Y-box binding protein 3)

Gene set: PMC8851282-mmc2.xlsx-doxo Cdkn2A up-Gene Name
Study: PMC8851282
